Organism: Mus musculus
Source: MSigDB 2026.2.Mm, GO biological process

Members (7):
Erlec1, Grik5, Kdelr1, Kdelr2, Kdelr3, Os9, Rer1

Gene list: GOBP_PROTEIN_RETENTION_IN_ER_LUMEN
protein retention in ER lumen
Exact source: GO:0006621
